# T follicular helper(Tfh) cell, Blood

Organism: Homo sapiens
Source: CellMarker 2.0
Tissue: Blood
Condition: normal

Marker genes (7):
- CCR6 (C-C motif chemokine receptor 6): experiment (PMID 31264971)
- CD3: experiment (PMID 35185925)
- CD4 (CD4 molecule): experiment (PMID 35185925)
- CXCR3 (C-X-C motif chemokine receptor 3): experiment (PMID 31264971)
- CXCR5 (C-X-C motif chemokine receptor 5): experiment (PMID 31533030, 31697649, 35185925, 35213211)
- ICOS (inducible T cell costimulator): experiment (PMID 31264971)
- PDCD1 (programmed cell death 1): reported as PD-1, PD1; experiment (PMID 31697649, 35185925)

Cell Ontology: CL:0002038
Papers: T follicular helper cells in human efferent lymph retain lymphoid characteristics. The Journal of clinical investigation 2019 (PMID 31264971) | Mapping the Lineage Relationship between CXCR5 + and CXCR5 - CD4 + T Cells in HIV-Infected Human Lymph Nodes. Cell reports 2019 (PMID 31533030) | Follicular T helper(Th) cell shape the HCV-specific CD4+ T cell repertoire after virus elimination. The Journal of clinical investigation 2019 (PMID 31697649) | High Interferon Signature Leads to Increased STAT1/3/5 Phosphorylation in PBMCs From SLE Patients by Single Cell Mass Cytometry. Frontiers in immunology 2022 (PMID 35185925) | Single-cell eQTL analysis of activated T cell subsets reveals activation and cell type-dependent effects of disease-risk variants. Science immunology 2022 (PMID 35213211)
